# DNA helicase activity (GO:0003678)

Organism: Drosophila melanogaster
Source: FlyEnrichr library GO Molecular Function 2018
Set type: genes annotated to a Gene Ontology molecular function

Genes (31):
armi, Blm, Cdc45, CG11403, dpa, Fancm, hay, Hel89B, Iswi, Mcm2, Mcm3, Mcm5, Mcm6, Mcm7, mle, mtDNA-helicase, nbs, pont, Psf1, Psf2, Psf3, rad50, rec, RecQ4, RecQ5,
rept, Rhau, Rtel1, Sld5, Suv3, Xpd
